# myosin II complex (GO:0016460)

Organism: Mus musculus
Source: miEAA, GO Annotations indirect mature

microRNAs (36):
mmu-miR-124-3p, mmu-miR-136-5p, mmu-miR-141-3p, mmu-miR-17-5p, mmu-miR-199a-5p, mmu-miR-19b-3p, mmu-miR-1a-3p, mmu-miR-200a-3p, mmu-miR-223-3p, mmu-miR-24-3p, mmu-miR-290a-3p, mmu-miR-291a-3p, mmu-miR-291b-3p, mmu-miR-292a-3p, mmu-miR-294-3p, mmu-miR-295-3p, mmu-miR-301b-3p, mmu-miR-302a-3p, mmu-miR-302b-3p, mmu-miR-302d-3p, mmu-miR-3072-3p, mmu-miR-30e-5p, mmu-miR-324-3p, mmu-miR-340-5p, mmu-miR-3473c,
mmu-miR-3473d, mmu-miR-425-5p, mmu-miR-451a, mmu-miR-467a-5p, mmu-miR-467b-5p, mmu-miR-467c-5p, mmu-miR-467d-5p, mmu-miR-668-3p, mmu-miR-674-5p, mmu-miR-692, mmu-miR-9-5p
